Organism: Homo sapiens
Source: Enrichr library Rare Diseases AutoRIF Gene Lists
Set type: genes associated with a disease
Resource: https://amp.pharm.mssm.edu/geneshot/

Genes (25):
CAP1, CAST, CDC6, CDT1, CLDN7, EED, ELF3, EPCAM, GPI, GSK3A, GUCY2C, HPN, IKBKB, IKBKG, MBP, MIF, NEB, NEDD4L, NEUROG3, PROX1, PRSS8, SCN5A, SLC9A3, SPINT2, ST14

Gene list: Tufting enteropathy
